Organism: Drosophila melanogaster
Source: Alliance of Genome Resources curated wild-type expression

Genes expressed here (2):
- ort (ora transientless): (adult stage, in situ reporter) PMID:18957224
- ChAT (Choline acetyltransferase): (adult stage, in situ reporter) PMID:21120933

Structure: T2 neuron
T neuron with its soma posteriorly adjacent to the gap between the medulla and lobula plate and a cell body fiber that projects along the proximal surface of the medulla before branching in the second optic chiasm (Fischbach and Dittrich, 1989; Shinomiya et al., 2019). One branch projects into a medulla column, where it forms a bushy, fine, arborization in medulla layer M9 and then projects through the rest of the medulla column, forming fine arborizations in M1, M2 and M5. The other branch forms a terminal arborization in lobula layer 3 that is much wider than a single column and has bleb-type terminal branches. It seems to be capable of cholinergic and GABAergic neurotransmission.
Identifier: FBbt:00003728
Synonyms: T neuron T2; T2
Parent terms: is a T neuron; is a secondary neuron; is a adult cholinergic neuron; is a adult GABAergic neuron
